GO term: alcohol dehydrogenase (NADP+) activity
Species: Macaca mulatta
Database: Gene Ontology annotations
Description: Catalysis of the reaction: an alcohol + NADP+ = an aldehyde or ketone + NADPH + H+.
Identifier: GO:0008106
Synonyms: alcohol:NADP dehydrogenase activity; aldehyde reductase (NADPH) activity; NADP-aldehyde reductase activity
Parent terms: is a alcohol dehydrogenase [NAD(P)+] activity
Child terms with annotated genes: aldose reductase (NADPH) activity (10); carbonyl reductase (NADPH) activity (8); all-trans-retinol dehydrogenase (NADP+) activity (11); 11-cis-retinol dehydrogenase (NADP+) activity (1)
Aspect: molecular function
Evidence codes: IBA biological aspect of ancestor; IEA electronic annotation

Genes annotated directly (1):
- LOC715623 (aldo-keto reductase family 7 member A3): enables, IBA; IEA

Genes annotated directly: enables, IEA (4):
LOC711440 MIOX AKR1A1 LOC106996453

Genes annotated directly: enables, IBA (4):
KCNAB2, WWOX, TRAPPC1, AKR7A2

Further genes annotated to more specific terms (24):
- ADH4 (alcohol dehydrogenase 4 (class II), pi polypeptide)
- AKR1B1 (aldo-keto reductase family 1 member B)
- AKR1C1 (aldo-keto reductase family 1, member C1 (dihydrodiol dehydrogenase 1; 20-alpha (3-alpha)-hydroxysteroid dehydrogenase))
- AKR1C2 (aldo-keto reductase family 1, member C2)
- AKR1D1 (aldo-keto reductase family 1 member D1)
- AKR1E2 (aldo-keto reductase family 1 member E2)
- CBR1 (carbonyl reductase 1)
- CBR3 (carbonyl reductase 3)
- DCXR (dicarbonyl and L-xylulose reductase)
- DHRS1 (dehydrogenase/reductase 1)
- DHRS2 (dehydrogenase/reductase 2)
- DHRS3 (dehydrogenase/reductase 3)
- DHRS4 (dehydrogenase/reductase 4)
- DHRS4L1 (dehydrogenase/reductase (SDR family) member 4 like 1)
- DHRS7 (dehydrogenase/reductase 7)
- LOC713150 (aldo-keto reductase family 1 member B10)
- LOC722496 (aldo-keto reductase family 1 member C8)
- LOC722798
- RDH10 (retinol dehydrogenase 10)
- RDH11 (retinol dehydrogenase 11)
- RDH12 (retinol dehydrogenase 12)
- RDH13 (retinol dehydrogenase 13)
- RDH14 (retinol dehydrogenase 14)
- RDH8 (retinol dehydrogenase 8)
